Organism: Homo sapiens
Source: Probes & Drugs

Targets (5):
- CSNK2A1 (casein kinase 2 alpha 1): biochemical pActivity 6.38
- PIM1 (Pim-1 proto-oncogene, serine/threonine kinase): biochemical pActivity 6.1
- PIM2 (Pim-2 proto-oncogene, serine/threonine kinase): biochemical pActivity 5.9
- CSNK2A2 (casein kinase 2 alpha 2): biochemical pActivity 6.38
- CSNK2B (casein kinase 2 beta): biochemical pActivity 6.38

Compound: CHEMBL1649761
